Stuve-Wiedemann Syndrome 2
Homo sapiens, Rat Genome Database disease ontology annotations

This disease is an autosomal recessive lethal skeletal dysplasia characterized by short stature, small chest, bowing of the long bones, and neonatal cardiopulmonary and autonomous dysfunction.

Identifier: DOID:9000702
Synonyms: STWS2; STÜVE-WIEDEMANN SYNDROME 2
Parent terms: is a Stuve-Wiedemann Syndrome
Evidence codes: IAGP association of genotype and phenotype

Genes annotated directly (2):
- IL6ST (interleukin 6 cytokine family signal transducer): IAGP from ClinVar; IAGP from OMIM; IAGP from ClinVar PMID:25741868
- CEP290 (centrosomal protein 290): IAGP from ClinVar PMID:25741868
